intraneural perineurioma
Homo sapiens, Harmonizome dataset DISEASES Text-mining Gene-Disease Association Evidence Scores

Set type: disease
Association: gene-disease associations from automated text-mining of biomedical literature
Measurement: association by text-mining

Genes (13):
CLDN1, CLDN7, TAP1, SLC2A1, MARS1, SOX10, KRT14, KRT8, KRT5, KRT20, KRT7, ALK, NF1
